# mhc class ib protein complex

Organism: Homo sapiens
Source: Harmonizome dataset COMPARTMENTS Text-mining Protein Localization Evidence Scores
Set type: cellular component
Association: protein-cellular component associations from automated text-mining of biomedical literature
Measurement: association by text-mining

A transmembrane protein complex composed of a MHC class Ib alpha chain and, in most cases, an invariant beta2-microglobin chain, and with or without a bound peptide or lipid antigen. Class Ib here refers to non-classical class I molecules, such as those of the CD1 or HLA-E gene families. (Gene Ontology, GO_0032398)

Genes (15):
HLA-E, LILRB1, KLRC1, HCG4P11, HLA-F, KLRD1, KLRC2, ULBP1, HLA-G, KLRC3, TYROBP, HLA-B, CD1D, TAPBP, CANX
